# extracellular matrix protein binding

Organism: Macaca mulatta
Source: Gene Ontology annotations
Aspect: molecular function
Evidence codes: IBA biological aspect of ancestor; IEA electronic annotation

Binding to a protein that is part of an extracellular matrix.

Genes annotated directly (5):
- CD248 (CD248 molecule): enables, IBA
- ITGB8 (integrin subunit beta 8): enables, IEA
- MEPE (matrix extracellular phosphoglycoprotein): enables, IBA
- ITGAV (integrin subunit alpha V): enables, IEA
- CLEC14A (C-type lectin domain containing 14A): enables, IBA; IEA

Identifier: GO:1990430
Parent terms: is a protein binding
